# exercise-induced bronchoconstriction

Organism: Homo sapiens
Source: Alliance of Genome Resources disease annotations
Evidence codes: IAGP association of genotype and phenotype; IEP expression pattern; IMP mutant phenotype

An intrinsic asthma that is characterized by narrowing of the airways during or shortly after exercise.

Associated genes (4):
- ALOX5 (arachidonate 5-lipoxygenase): implicated, IMP PMID:10984370
- TACR1 (tachykinin receptor 1): implicated, IMP PMID:8630576
- CCL5 (C-C motif chemokine ligand 5): marker, IEP PMID:19996575
- LTC4S (leukotriene C4 synthase): implicated, IAGP PMID:16675353

Identifier: DOID:0080821
Synonyms: Exercise-Induced Asthma; exercise-induced asthmas; Exercise Induced Bronchospasm; exercise-induced bronchospasms
Parent terms: is a intrinsic asthma
